# GOBP_ANTIBODY_DEPENDENT_CELLULAR_CYTOTOXICITY

Organism: Mus musculus
Source: MSigDB 2026.2.Mm, GO biological process

antibody-dependent cellular cytotoxicity

Members (6):
Fcgr3, Fcgr1, Fcgr4, Ighe, Ighg1, Fcgr2b

Exact source: GO:0001788
